Organism: Candidozyma auris
Source: Gene Ontology annotations
Aspect: molecular function
Evidence codes: IEA electronic annotation

Genes annotated directly (1):
- B9J08_005496: enables, IEA

Further genes annotated to more specific terms (4):
B9J08_002385, B9J08_002890, CJI97_000052, CJI97_005338

GO term: DNA N-glycosylase activity
Catalysis of the removal of damaged bases by cleaving the N-C1' glycosidic bond between the target damaged DNA base and the deoxyribose sugar. The reaction releases a free base and leaves an apurinic/apyrimidinic (AP) site.
Identifier: GO:0019104
Synonyms: DNA glycosylase activity
Parent terms: is a hydrolase activity, hydrolyzing N-glycosyl compounds; is a catalytic activity, acting on DNA
Child terms with annotated genes: mismatch base pair DNA N-glycosylase activity (1); oxidized base lesion DNA N-glycosylase activity (2); deaminated base DNA N-glycosylase activity (2)
